Set: TF1
Species: Homo sapiens
Database: Harmonizome dataset CCLE Cell Line Gene Mutation Profiles
Set type: cell line
Association: gene-cell line associations by mutation of gene in cell line
Measurement: gene mutation by hybrid capture sequencing

Genes (115):
- CHD9 (chromodomain helicase DNA binding protein 9)
- SORL1 (sortilin related receptor 1)
- GRK7 (G protein-coupled receptor kinase 7)
- SULF2 (sulfatase 2)
- CARD10 (caspase recruitment domain family member 10)
- LATS2 (large tumor suppressor kinase 2)
- JAK1 (Janus kinase 1)
- ATP10A (ATPase phospholipid transporting 10A (putative))
- ILK (integrin linked kinase)
- NEK10 (NIMA related kinase 10)
- CDH3 (cadherin 3)
- ABL1 (ABL proto-oncogene 1, non-receptor tyrosine kinase)
- PIK3C2G (phosphatidylinositol-4-phosphate 3-kinase catalytic subunit type 2 gamma)
- APBB1IP (amyloid beta precursor protein binding family B member 1 interacting protein)
- EIF2AK1 (eukaryotic translation initiation factor 2 alpha kinase 1)
- TRIM33 (tripartite motif containing 33)
- EIF3A (eukaryotic translation initiation factor 3 subunit A)
- MAPKAPK3 (MAPK activated protein kinase 3)
- FLI1 (Fli-1 proto-oncogene, ETS transcription factor)
- GRIN2A (glutamate ionotropic receptor NMDA type subunit 2A)
- CEP43 (centrosomal protein 43)
- FANCM (FA complementation group M)
- FN1 (fibronectin 1)
- EGF (epidermal growth factor)
- TTN (titin)
- ADGRB3 (adhesion G protein-coupled receptor B3)
- NPRL2 (NPR2 like, GATOR1 complex subunit)
- EPHA3 (EPH receptor A3)
- TRIM28 (tripartite motif containing 28)
- RBM15 (RNA binding motif protein 15)
- NAV3 (neuron navigator 3)
- CLTCL1 (clathrin heavy chain like 1)
- CACNB2 (calcium voltage-gated channel auxiliary subunit beta 2)
- FGFR3 (fibroblast growth factor receptor 3)
- STK31 (serine/threonine kinase 31)
- NR1H2 (nuclear receptor subfamily 1 group H member 2)
- SPTAN1 (spectrin alpha, non-erythrocytic 1)
- HNF1A (HNF1 homeobox A)
- RECQL4 (RecQ like helicase 4)
- MAML3 (mastermind like transcriptional coactivator 3)
- NEK3 (NIMA related kinase 3)
- ABCA3 (ATP binding cassette subfamily A member 3)
- AKAP6 (A-kinase anchoring protein 6)
- TP53 (tumor protein p53)
- TFPT (TCF3 fusion partner)
- TPM3 (tropomyosin 3)
- NCAPD3 (non-SMC condensin II complex subunit D3)
- EXT1 (exostosin glycosyltransferase 1)
- ZNF668 (zinc finger protein 668)
- CNTN6 (contactin 6)
- MTCL1 (microtubule crosslinking factor 1)
- ALPK1 (alpha kinase 1)
- EPHA6 (EPH receptor A6)
- AKAP12 (A-kinase anchoring protein 12)
- GUCY2C (guanylate cyclase 2C)
- NRAS (NRAS proto-oncogene, GTPase)
- RALBP1 (ralA binding protein 1)
- TP63 (tumor protein p63)
- MYH11 (myosin heavy chain 11)
- MAPK4 (mitogen-activated protein kinase 4)
- STK25 (serine/threonine kinase 25)
- TRPS1 (transcriptional repressor GATA binding 1)
- ADAM10 (ADAM metallopeptidase domain 10)
- NPR1 (natriuretic peptide receptor 1)
- STRADA (STE20 related adaptor alpha)
- BMP4 (bone morphogenetic protein 4)
- FANCG (FA complementation group G)
- ADGRG4 (adhesion G protein-coupled receptor G4)
- ETV1 (ETS variant transcription factor 1)
- RYK (receptor like tyrosine kinase)
- CDX2 (caudal type homeobox 2)
- FOXP1 (forkhead box P1)
- MEF2A (myocyte enhancer factor 2A)
- MAP3K14 (mitogen-activated protein kinase kinase kinase 14)
- LATS1 (large tumor suppressor kinase 1)
- HSP90B1 (heat shock protein 90 beta family member 1)
- ERBB3 (erb-b2 receptor tyrosine kinase 3)
- AURKC (aurora kinase C)
- NFIA (nuclear factor I A)
- GRIA3 (glutamate ionotropic receptor AMPA type subunit 3)
- PCM1 (pericentriolar material 1)
- MYLK (myosin light chain kinase)
- ADCK1 (aarF domain containing kinase 1)
- PDCD11 (programmed cell death 11)
- CXCL12 (C-X-C motif chemokine ligand 12)
- AAK1 (AP2 associated kinase 1)
- MEN1 (menin 1)
- RIMS2 (regulating synaptic membrane exocytosis 2)
- TP53BP1 (tumor protein p53 binding protein 1)
- TMEM200A (transmembrane protein 200A)
- DACH1 (dachshund family transcription factor 1)
- ADAM28 (ADAM metallopeptidase domain 28)
- PDE4DIP (phosphodiesterase 4D interacting protein)
- LRP1B (LDL receptor related protein 1B)
- STARD3 (StAR related lipid transfer domain containing 3)
- NEK11 (NIMA related kinase 11)
- GPHN (gephyrin)
- VEGFC (vascular endothelial growth factor C)
- EIF4A1 (eukaryotic translation initiation factor 4A1)
- PRKCA (protein kinase C alpha)
- TGFB2 (transforming growth factor beta 2)
- NOTCH4 (notch receptor 4)
- SIRT1 (sirtuin 1)
- PGR (progesterone receptor)
- PAX3 (paired box 3)
- EPHA5 (EPH receptor A5)
- TMEM123 (transmembrane protein 123)
- PRKDC (protein kinase, DNA-activated, catalytic subunit)
- NCAM1 (neural cell adhesion molecule 1)
- IL21R (interleukin 21 receptor)
- ITPR2 (inositol 1,4,5-trisphosphate receptor type 2)
- IGF1R (insulin like growth factor 1 receptor)
- TLK1 (tousled like kinase 1)
- PEAK1 (pseudopodium enriched atypical kinase 1)
- CYP1B1 (cytochrome P450 family 1 subfamily B member 1)
